Organism: Mus musculus
Source: miEAA, MNDR precursor

microRNAs (4):
- mmu-mir-127
- mmu-mir-487b
- mmu-mir-221
- mmu-mir-99a

microRNA set: Sleep deprivation
